GO term: surfactant homeostasis
Species: Bos taurus
Database: Gene Ontology annotations
Description: Any process involved in the maintenance of a steady-state level of a surface-active agent that maintains the surface tension of a liquid.
Identifier: GO:0043129
Parent terms: is a multicellular organismal-level chemical homeostasis
Child terms with annotated genes: surfactant secretion (2)
Aspect: biological process
Evidence codes: IBA biological aspect of ancestor; IEA electronic annotation; ISS sequence or structural similarity

Genes annotated directly (6):
- ABCA3 (ATP binding cassette subfamily A member 3): involved in, IEA
- BPIFA1 (BPI fold containing family A member 1): involved in, ISS; IBA; IEA
- CTSH (cathepsin H): involved in, ISS
- NAPSA (napsin A aspartic peptidase): involved in, ISS
- RCN3 (reticulocalbin 3): involved in, ISS
- SFTPD (surfactant protein D): involved in, ISS; IBA

Genes annotated directly: involved in, IBA (6):
CL46, E1BEZ9, ADGRF5, MBL1, MBL2, CL43

Further genes annotated to more specific terms (2):
TMEM63B, TMEM63A
